larva
Drosophila melanogaster, Alliance of Genome Resources curated wild-type expression

Organism during the period between hatching and prepupa formation.

Identifier: FBbt:00001727
Parent terms: is a organism
Child terms with annotated genes: larval tracheal system (589); larval muscle system (1150); larval circulatory system (604); larval adipose system (488); larval endocrine system (251); larval tagma (1950); larval segment (1182); larval imaginal tissue (1161); larval digestive system (2679); larval nervous system (2382); embryonic/larval optic stalk (44); larval sense organ (205); larval integumentary system (136); larval excretory system (356); larval ventral sensory cluster group (11); larval dorsal sensory cluster (3); larval lateral sensory cluster (30); larval ovary (4); larval testis (1); larval epithelial cell (140)
Further genes annotated only to more specific terms: 4986

Genes expressed here (3):
- alphaTub84B (alpha-Tubulin at 84B): (larval stage, in situ reporter) PMID:19778508
- Cirl (Calcium-independent receptor for alpha-latrotoxin): (wandering third instar larval stage, immunohistochemistry) PMID:25937282
- Ir60a (Ionotropic receptor 60a): (third instar larval stage, in situ reporter) PMID:30315166
